Organism: Rattus norvegicus
Source: Alliance of Genome Resources disease annotations
Evidence codes: IEA electronic annotation

Associated genes (1):
- Cog6 (component of oligomeric golgi complex 6): implicated via orthology, IEA based on COG6 (Hsa)

Disease: congenital disorder of glycosylation type IIl
A congenital disorder of glycosylation type II that has material basis in an autosomal recessive mutation of the COG6 gene on chromosome 13q14.11.
Identifier: DOID:0070264
Synonyms: CDG2L; CDG IIl; CDGIIl; CDG syndrome type IIL; COG6-CGD; COG6-CONGENITAL DISORDER OF GLYCOSYLATION
Parent terms: is a congenital disorder of glycosylation type II; is a autosomal recessive disease
